# PMC6157291-12864 2018 5027 MOESM4 ESM.xls-MM-HS-05200-HS-GeneName A MAP3K14

Organism: Homo sapiens
Source: Enrichr library Rummagene kinases
Set type: gene sets mined from supplementary tables of open-access papers
Resource: https://rummagene.com/

Genes (17):
- CBL (Cbl proto-oncogene)
- CDH1 (cadherin 1)
- F2R (coagulation factor II thrombin receptor)
- FOS (Fos proto-oncogene, AP-1 transcription factor subunit)
- GNA12 (G protein subunit alpha 12)
- GNAQ (G protein subunit alpha q)
- HSP90AA1 (heat shock protein 90 alpha family class A member 1)
- HSP90AA4P (heat shock protein 90 alpha family class A member 4, pseudogene)
- IKBKG (inhibitor of nuclear factor kappa B kinase regulatory subunit gamma)
- ITGAV (integrin subunit alpha V)
- PIK3CA (phosphatidylinositol-4,5-bisphosphate 3-kinase catalytic subunit alpha)
- PIK3R3 (phosphoinositide-3-kinase regulatory subunit 3)
- PML (PML nuclear body scaffold)
- RASSF1 (Ras association domain family member 1)
- RET (ret proto-oncogene)
- RHOA (ras homolog family member A)
- SMAD3 (SMAD family member 3)

Study: PMC6157291
